Organism: Homo sapiens
Source: Harmonizome dataset Pathway Commons Protein-Protein Interactions
Set type: interacting protein
Association: protein-protein associations from low-throughput or high-throughput protein-protein interaction data
Measurement: association by data aggregation

Genes (438):
ATP5F1C YBX1 CDYL SRSF1 PMF1 H2BC17 H2BC1 GTF2I ACACA RNF2 EIF4A3 SRSF6 CDK5RAP2 POLR2B FXR2 CDCA8 EWSR1 HSPA1B KPNA3 ILF2 DNMT3B SF3A1 MACROH2A1 DHX30 HDAC3
ATP5PO RBBP4 H2AZ1 TRIM28 CALR SF3B3 DSN1 ZFP1 LDHB ZNF324B BTRC CDKAL1 MYC SAMM50 H1-1 KDM5A SCAI NARF ZC3H13 SLC25A11 TASOR SYNE1 VAV1 EMD PYCR1
ZNF625 P4HB SKP1 ZNF324 DDX3X CHAF1A ILF3 ZNF227 DYNC1H1 SNRNP70 HEATR1 RCC1 JARID2 EZH1 ZNF649 H2BC26 PDCD11 KMT5A CTCF ZNF829 NCBP3 HOXA9 CANX MED17 NUP107
FUBP3 MED6 ZNF462 H2BC21 SART1 BCAS2 GLDC DDOST ZNF568 DDB1 BRCA1 LARP1 HP1BP3 SNRPD2 ACIN1 CHCHD3 EFTUD2 NCBP1 MSI2 BCLAF1 SNAI1 THRAP3 DDX39B H2AC21 ALYREF
ATP5F1B RNPS1 SF3B1 THOC6 GSDMA H2BC13 MYH14 LMNB2 NGDN H4C6 SFXN1 NOLC1 PPP1R8 RBBP7 SUV39H1 VCP AKAP8L RELB AMOTL1 TRAF4 PPP2CA TM7SF2 CBX1 IPO8 H2BC12L
RPL26L1 CDK8 HDAC2 PKM TAF15 WDR77 CBX8 ZNF45 FIP1L1 H1-0 RBM34 SNRNP40 EED PRPF19 ZNF764 USP7 ZNF274 WIZ GLYR1 PTBP1 ISY1 DDX23 KLK2 H2AC4 RBM4B
RBM4 RPL26 ABLIM1 PRDX1 TLE1 RBM5 FBL THOC2 MFAP1 STAT3 H2BC14 H3C15 SNRPN PHB2 PABPC4 ZNF302 MIS12 ZNF8 FXR1 RALY GTPBP4 U2AF1 GATA4 ACTG1 EIF2S2
DHX9 FMR1 RCN1 POGZ PRR14 DNAJA1 IGLL5 YBX3 EPRS1 MYL6 DDX56 SMC3 SRSF5 RBM8A AQR ERH ZNF569 RAN ATP2A2 ACTL6A NOP2 AIFM1 SNRPD3 UBB PPP2R5E
MYO1C GDAP1 PML ZNF747 SUMO2 CDC40 ALDOA PHF19 PAXIP1 YY1 RSL1D1 H3C2 REPIN1 SF3B2 UBE2I UTP15 SRSF9 SUV39H2 SRSF10 TUFM NDRG1 H2BC9 SPRR2G SMARCA4 ARG1
U2AF1L4 FUS CPSF7 H2AC20 ZNF195 RBM15B INCENP RPL5 SMARCA2 DDX5 PKP1 TBL1Y PPP2R5A MTOR ATF2 KPNA2 SMARCA5 AFG3L2 KRR1 NOP58 CCDC9B TRIM25 RBM22 PLRG1 ZNF566
MACROH2A2 SS18 PRPF8 ATAD3A ZNF585A H2BC7 AHDC1 LRIF1 NSL1 WT1 H2BC11 MAP7D3 H2AC19 SNW1 SLTM GATAD2B RACK1 CBX5 CRNKL1 DNMT1 SF1 DNAJC9 ZNF460 SNRPA SDF2L1
PLEC ZNF689 FLNB G3BP2 SRSF8 H2BC15 CEP57 U2AF2 ZNF326 CKMT1A ZNF264 EZH2 DKC1 SRSF7 ZNF483 H1-2 H1-10 PTCD3 SNU13 IMMT H3-3A AR SSB CBX3 CDK19
RLF CHAF1B SAFB2 PCNT SETDB1 PDIA3 RANBP2 ADNP PJA1 LUC7L LGALS7B NUCLEOLIN LCOR CCT3 AKAP9 MAGOH MLST8 PDLIM5 RUVBL2 H2AX SSX2 EPB41L5 PHB1 ZFP82 SGO1
ZNF773 SON UPF1 SNRPA1 CHAMP1 NUP88 UBC SF3B4 EHMT2 SORBS2 EBNA1BP2 H2AB1 LIMA1 CSNK2B KPNA4 CPSF6 COPA SIRT1 NAT10 PHF5A H3-4 LUC7L3 SSR4 HIC1 RBX1
TFAM PPIB CHD4 PRMT1 H2BC3 PHGDH ZNF724 ERLIN1 SNRNP200 RARG RCL1 DBN1 DAZAP1 EHMT1 MCM7 AURKB ZNF518A RBM39 SF3A3 PPP2CB ELAVL1 MTA1 TRA2A ZNF552 SENP7
PRKAR2A SNRPD1 ASXL1 LUC7L2 RNF114 PPP1R9B RBM14 H2BC12 EIF2AK3 SRSF3 H2AC6 CSRP1 UFD1 NIPBL FYTTD1 NUMA1 PGAM5 CSE1L XRCC5 AEBP2 STOML2 NUP93 RELA HLX KHSRP
CREB1 RARA C1QBP ZNF280D XAB2 UHRF1 CUL4B TIMM50 BCL7A MAU2 LPP H2AC14 ZNF620 PHF1 TPI1 H2AC7 SLC39A7 MTF2 KHDRBS1 CNBP DDX18 ZNF688 TBL2 ERGIC1 ZNF585B
H2BC5 CHTOP SAP18 HDAC1 NHP2 PABPN1 ADAR BMI1 PLG ZMYM3 NXF1 VGF GCN1

Gene set: SUZ12
SUZ12 polycomb repressive complex 2 subunit. This zinc finger gene has been identified at the breakpoints of a recurrent chromosomal translocation reported in endometrial stromal sarcoma. Recombination of these breakpoints results in the fusion of this gene and JAZF1. The protein encoded by this gene contains a zinc finger domain in the C terminus of the coding region. [provided by RefSeq, Jul 2009] (NCBI Entrez Gene Database, 23512)
Link: http://www.ncbi.nlm.nih.gov/gene/23512
